Structure: ABplppapaa
Species: Caenorhabditis elegans
Database: Alliance of Genome Resources curated wild-type expression
Description: embryonic cell
Identifier: WBbt:0006310
Parent terms: is a embryonic cell

Genes expressed here (3):
- egl-18 (Putative transcription factor egl-18): (Nematoda Life Stage, in situ reporter) PMID:11532911
- elt-6 (Transcription factor elt-6): (Nematoda Life Stage, in situ reporter) PMID:11532911
- ten-1 (EGF-like domain-containing protein;Teneurin-1;Tox-GHH domain-containing protein): (Nematoda Life Stage, in situ reporter) PMID:15936327
